Disease: Angioimmunoblastic Lymphadenopathy
Species: Homo sapiens
Database: DisGeNET, all sources
UMLS: C0020981
Class: Neoplastic Process

Score 0.3 or more (4):
RHOA IDH2 TET2 DNMT3A

Score 0.1 to 0.3 (3):
MME, NOS1, NOS2

Score below 0.1, mostly text-mined (102):
BCL6, ALK, CXCL13, IDH1, VEGFA, CD28, IGH, TRBV20OR9-2, ICOS, BCL2, TNFRSF8, CR2, CRP, FBL, ITK, PDGFRA, PLCG1, SYK, TP53, ACVRL1, ANGPT1, ANGPT2, STS, CXCR5, BRAF,
CCND3, ENTPD1, CD68, CCR4, CTNNB1, DLAT, ELAVL2, EZH2, FCGRT, FOXO1, MTOR, FYN, GAPDH, GATA3, CXCR3, GTF2I, HDAC1, HDAC2, HGF, HLA-G, IFNG, IL4, IL5, IL6, CXCL8,
IL10, IRF4, KDR, PDCD1, PIK3CA, PIK3CB, PIK3CD, PIK3CG, RAG1, RAG2, SRSF2, SLPI, SPN, TCF7, TRG, TRGC1, TEK, TNF, VAV1, ZAP70, TCL1A, PDLIM7, CD163, SIRT1, SMUG1,
NOCT, ACAD8, TNFRSF21, IGHV3OR16-7, IGHV3-69-1, PYCARD, TBX21, IL22, LEF1, NCKIPSD, RTEL1, AHI1, ALLC, DUSP22, IL21, SAMSN1, CMIP, FIP1L1, PWWP3A, CYGB, RC3H1, MIR146A, TARP, MIR193B, MIR664A,
LOC102723407, LOC102724971
